Cellular tumor antigen p53 (TP53)
Therapeutic Target Database, clinical trial target

Gene: TP53
Synonyms: Tumor suppressor p53; Phosphoprotein p53; P53; Antigen NY-CO-13
Function: Involved in cell cycle regulation as a trans-activator that acts to negatively regulate cell division by controlling a set of genes required for this process. One of the activated genes is an inhibitor of cyclin-dependent kinases. Apoptosis induction seems to be mediated either by stimulation of BAX and FAS antigen expression, or by repression of Bcl-2 expression. In cooperation with mitochondrial PPIF is involved in activating oxidative stress-induced necrosis; the function is largely independent of transcription. Induces the transcription of long intergenic non-coding RNA p21 (lincRNA-p21) and lincRNA-Mkln1. LincRNA-p21 participates in TP53-dependent transcriptional repression leading to apoptosis and seems to have an effect on cell-cycle regulation. Implicated in Notch signaling cross-over. Prevents CDK7 kinase activity when associated to CAK complex in response to DNA damage, thus stopping cell cycle progression. Isoform 2 enhances the transactivation activity of isoform 1 from some but not all TP53-inducible promoters. Isoform 4 suppresses transactivation activity and impairs growth suppression mediated by isoform 1. Isoform 7 inhibits isoform 1-mediated apoptosis. Regulates the circadian clock by repressing CLOCK-ARNTL/BMAL1-mediated transcriptional activation of PER2. Acts as a tumor suppressor in many tumor types; induces growth arrest or apoptosis depending on the physiological circumstances and cell type.

Drugs by highest clinical status
Phase 3: Contusugene ladenovec (modulator); QPI-1002 (modulator)
Phase 2/3: Thymoquinone
Phase 2: SGT-53 (stimulator); APR-246 (stimulator); Ad-p53 (modulator); Kevetrin (stimulator); INGN-225; ALT-801 (immunomodulator (immunostimulant)); APG-115 (inhibitor)
Phase 1/2: ISA-P53-01
Phase 1: SAR-405838 (modulator); Dendritic cell vaccine; ONYX-015 (modulator); COTI-2 (modulator); CGM097 (modulator); HDM201 (inhibitor)
Discontinued in Phase 2: INGN-234 (suppressor)
Terminated: Pifithrin-alpha (inhibitor); TAR-1
Investigative: 1-(9-ethyl-9H-carbazol-3-yl)-N-methylmethanamine (inhibitor); NUTLIN-3 (inhibitor); NU-8231 (inhibitor)
